# ZNF207 (zinc finger protein 207)

Organism: Homo sapiens
Source: ChEA3, ARCHS4 co-expression library
Content: the 300 genes whose expression follows the factor's most closely across public RNA-seq samples

Co-expressed genes (300):
SMG1 NUFIP2 G3BP1 FUBP1 HNRNPU SRSF10 TRA2B SFPQ HELLS BCLAF1 SMG1P3 XPO1 SMG1P1 RIF1 BIRC6 CPSF6 HNRNPA1 PRKDC MDN1 U2SURP SF3B1 PAICS SINHCAF TMPO NUP155
DHX15 PRPF40A HNRNPC RBM15 TCERG1 NPM1 HEATR1 SRSF3 TICRR HNRNPA2B1 QSER1 ANAPC1 DDX21 XRCC5 LDHB CHD1 RBM12B TPR CCT8 RBM12 SYNCRIP UBR5 MSH6 MGA NAA15
MSH2 DCP2 RBM39 ABCE1 CNOT1 MYSM1 PDS5A SUPT16H KHDC4 PTAR1 PAXBP1 HAUS6 DNA2 EIF3E NUP153 CSE1L WDR75 FANCI OGT USP34 ZNF121 CHML CCDC14 LBR ASPM
DHX9 HSP90AB1 DDX3X TERF1 TIGD1 SMC4 BLM NSD1 CREBZF IARS1 DTL NUP160 WBP2 SRSF1 HSPD1 EIF3M SERBP1 TOPBP1 GPATCH2L PPAT ATP6V0C RAB11B DDX17 ATAD5 POLQ
BUB1 AMD1 PSME4 POLA1 IREB2 LRBA EIF4E BTAF1 BCAT1 PPP6R3 CTDSPL2 LARS1 TTF2 UBR4 CRIPTO ZNF451 HNRNPH1 MAD2L1 RTL8C GEN1 DMTF1 BUB1B NCAPG NUP205 SRSF2
BLOC1S6 L1TD1 GINS1 RANBP2 EXO1 SMARCC1 NUDT21 MMS22L EDF1 CBX5 ZNF358 SLC16A1 NUP50 RPAP2 ZC3H11A SKIL DNAJB2 SREK1 N4BP2 IGF2BP1 TRPM7 STIL WDHD1 ARHGAP11A GART
BRI3 NFAT5 PAPOLA ARID1B TOLLIP WRN NKTR VPS13C NR2C2 GPX4 SET DDHD1 SHPRH GABARAP TARS1 CEP192 USP24 IPO5 MRPL41 NASP KIF11 CCNT2 TFAM JMJD1C ICE2
NUCB1 SERF2 SRSF6 NAA25 KMT2C PTBP3 ZRANB2 MRPL42 NR6A1 PRP4K GNAI3 MPHOSPH9 CHORDC1 DCAF16 NONO ICE1 EIF2S3 SETX TBL1XR1 BRCA2 CDK12 SNX5 SCAF8 ZNF587 MCM8
UHRF2 NUP107 NUP58 LRPPRC MAP7D1 PPDPF KANSL1 ORC1 DIS3 ASCC3 ANKRD26P3 NDC1 WDR36 MDM4 LAIR2 ARID2 NCAPG2 RRAS MED13 MAT2A PHC3 GMPS PARPBP N4BP2L2 CAND1
PINK1 NOLC1 MAPK1IP1L KIF23 KRTAP5-14P TRIM8 SRP9 KIF20B PRKACA CD81 TRIM60P10Y NMTRS-TGA3-1 IGHD1-1 IGHD1-14 IGHD1-20 IGHD1-26 IGHD1-7 IGHD1OR15-1A IGHD1OR15-1B IGHD2-21 IGHD4-11 IGHD4-17 IGHD4-23 IGHD4-4 IGHD4OR15-4A
IGHD4OR15-4B IGHD5-12 IGHD5-18 IGHD5-24 IGHD5-5 IGHD5OR15-5A IGHD5OR15-5B IGHD6-13 IGHD6-19 IGHD6-25 IGHD6-6 IGHD7-27 IGHVIII-22-2 TRBD1 TRDD1 TRDD2 TRDD3 PLK4 ELOCP4 NAP1L1 TSPY21P ELOCP13 IGHD3OR15-3A IGHD3OR15-3B RBM26
NEMP1 SCAF11 MORC4 ATM CCNT1 TNPO1 YWHAEP2 HMGB1 ZBTB37 CD151 RNF169 MED13L POLE RBM28 TASOR2 TSPY16P USP44 CLTB LSM12 ACACA GDI2 MCM3 ARL5B MTND3P3 GRINA
